# ndc80

Organism: Homo sapiens
Source: Harmonizome dataset GeneRIF Biological Term Annotations
Set type: biological term
Association: gene-biological term associations from literature-supported statements describing functions of genes
Measurement: association by literature curation

NDC80 kinetochore complex component. This gene encodes a component of the NDC80 kinetochore complex. The encoded protein consists of an N-terminal microtubule binding domain and a C-terminal coiled-coiled domain that interacts with other components of the complex. This protein functions to organize and stabilize microtubule-kinetochore interactions and is required for proper chromosome segregation. [provided by RefSeq, Oct 2011] (NCBI Entrez Gene Database, 10403)

Genes (13):
- NDC80 (NDC80 kinetochore complex component)
- PLK1 (polo like kinase 1)
- CDT1 (chromatin licensing and DNA replication factor 1)
- SPC24 (SPC24 component of NDC80 kinetochore complex)
- CDK1 (cyclin dependent kinase 1)
- BUB1B (BUB1 mitotic checkpoint serine/threonine kinase B)
- SPC25 (SPC25 component of NDC80 kinetochore complex)
- BUB1 (BUB1 mitotic checkpoint serine/threonine kinase)
- PTN (pleiotrophin)
- KNL1 (kinetochore scaffold 1)
- CENPT (centromere protein T)
- NUF2 (NUF2 component of NDC80 kinetochore complex)
- NEK2 (NIMA related kinase 2)
